GO term: cell adhesion molecule production
Species: Bos taurus
Database: Gene Ontology annotations
Description: The appearance of a cell adhesion molecule due to biosynthesis or secretion.
Identifier: GO:0060352
Parent terms: is a cellular process
Aspect: biological process
Evidence codes: IEA electronic annotation; ISS sequence or structural similarity

Genes annotated directly (2):
- PPIA (peptidylprolyl isomerase A): involved in, ISS
- GCNT1 (glucosaminyl (N-acetyl) transferase 1): involved in, IEA; ISS
